# Hepatitis

Organism: Rattus norvegicus
Source: miEAA, miRWalk Diseases mature

microRNAs (3):
rno-miR-127-3p, rno-miR-34a-5p, rno-miR-200b-3p
